# Encephalopathy-hypertrophic cardiomyopathy-renal tubular disease syndrome ORPHA:319678

Organism: Homo sapiens
Source: Enrichr library Orphanet Augmented 2021
Set type: genes associated with a disease
Resource: http://www.orphadata.org/

Genes (101):
- BCS1L (BCS1 ubiquinol-cytochrome c reductase complex chaperone)
- NUDT8 (nudix hydrolase 8)
- PTGES2 (prostaglandin E synthase 2)
- AAMP (angio associated migratory cell protein)
- AIFM1 (apoptosis inducing factor mitochondria associated 1)
- LTAP1 (lipid transport auxiliary protein 1)
- NDUFS3 (NADH:ubiquinone oxidoreductase core subunit S3)
- ERAL1 (Era like 12S mitochondrial rRNA chaperone 1)
- PSMC3 (proteasome 26S subunit, ATPase 3)
- NDUFB9 (NADH:ubiquinone oxidoreductase subunit B9)
- SUCLG1 (succinate-CoA ligase GDP/ADP-forming subunit alpha)
- TMEM141 (transmembrane protein 141)
- MDH1 (malate dehydrogenase 1)
- BCAT2 (branched chain amino acid transaminase 2)
- MRPS18B (mitochondrial ribosomal protein S18B)
- RCC1L (RCC1 like)
- MTCH2 (mitochondrial carrier 2)
- POLDIP2 (DNA polymerase delta interacting protein 2)
- GOT2 (glutamic-oxaloacetic transaminase 2)
- HADHA (hydroxyacyl-CoA dehydrogenase trifunctional multienzyme complex subunit alpha)
- MRPL2 (mitochondrial ribosomal protein L2)
- AIMP2 (aminoacyl tRNA synthetase complex interacting multifunctional protein 2)
- MRPL27 (mitochondrial ribosomal protein L27)
- SFXN4 (sideroflexin 4)
- TRAP1 (TNF receptor associated protein 1)
- APEH (acylaminoacyl-peptide hydrolase)
- HADHB (hydroxyacyl-CoA dehydrogenase trifunctional multienzyme complex subunit beta)
- MRPL15 (mitochondrial ribosomal protein L15)
- MRPL37 (mitochondrial ribosomal protein L37)
- CYC1 (cytochrome c1)
- POLD2 (DNA polymerase delta 2, accessory subunit)
- COQ9 (coenzyme Q9)
- SDHB (succinate dehydrogenase complex iron sulfur subunit B)
- STOML2 (stomatin like 2)
- ERI3 (ERI1 exoribonuclease family member 3)
- PRDX3 (peroxiredoxin 3)
- PCBD1 (pterin-4 alpha-carbinolamine dehydratase 1)
- ECSIT (ECSIT signaling integrator)
- HADH (hydroxyacyl-CoA dehydrogenase)
- ISOC2 (isochorismatase domain containing 2)
- MRPL58 (mitochondrial ribosomal protein L58)
- SPR (sepiapterin reductase)
- ECI1 (enoyl-CoA delta isomerase 1)
- CCDC51 (coiled-coil domain containing 51)
- SLC25A11 (solute carrier family 25 member 11)
- NAXE (NAD(P)HX epimerase)
- COA3 (cytochrome c oxidase assembly factor 3)
- NDUFV1 (NADH:ubiquinone oxidoreductase core subunit V1)
- UQCRQ (ubiquinol-cytochrome c reductase complex III subunit VII)
- DCXR (dicarbonyl and L-xylulose reductase)
- MRPL24 (mitochondrial ribosomal protein L24)
- ATP5F1B (ATP synthase F1 subunit beta)
- MRPS7 (mitochondrial ribosomal protein S7)
- ATP5PO (ATP synthase peripheral stalk subunit OSCP)
- SAMM50 (SAMM50 sorting and assembly machinery component)
- NDUFA8 (NADH:ubiquinone oxidoreductase subunit A8)
- MRPL43 (mitochondrial ribosomal protein L43)
- UQCRC2 (ubiquinol-cytochrome c reductase core protein 2)
- MDH2 (malate dehydrogenase 2)
- YIF1A (Yip1 interacting factor homolog A, membrane trafficking protein)
- GOT1 (glutamic-oxaloacetic transaminase 1)
- MRPL40 (mitochondrial ribosomal protein L40)
- HSD17B10 (hydroxysteroid 17-beta dehydrogenase 10)
- GPS1 (G protein pathway suppressor 1)
- PRADC1 (protease associated domain containing 1)
- TUFM (Tu translation elongation factor, mitochondrial)
- ENDOG (endonuclease G)
- ECH1 (enoyl-CoA hydratase 1)
- GSS (glutathione synthetase)
- HIBADH (3-hydroxyisobutyrate dehydrogenase)
- ECHS1 (enoyl-CoA hydratase, short chain 1)
- MRPS26 (mitochondrial ribosomal protein S26)
- PDHA1 (pyruvate dehydrogenase E1 subunit alpha 1)
- IDH3B (isocitrate dehydrogenase (NAD(+)) 3 non-catalytic subunit beta)
- PHB1 (prohibitin 1)
- IMMT (inner membrane mitochondrial protein)
- COG4 (component of oligomeric golgi complex 4)
- GRHPR (glyoxylate and hydroxypyruvate reductase)
- PSMB5 (proteasome 20S subunit beta 5)
- TMEM177 (transmembrane protein 177)
- COPS7A (COP9 signalosome subunit 7A)
- MRPS18A (mitochondrial ribosomal protein S18A)
- NDUFB10 (NADH:ubiquinone oxidoreductase subunit B10)
- HAX1 (HCLS1 associated protein X-1)
- PREB (prolactin regulatory element binding)
- PXMP2 (peroxisomal membrane protein 2)
- MRPL12 (mitochondrial ribosomal protein L12)
- MRPL38 (mitochondrial ribosomal protein L38)
- MRPS2 (mitochondrial ribosomal protein S2)
- NDUFAB1 (NADH:ubiquinone oxidoreductase subunit AB1)
- THAP4 (THAP domain containing 4)
- FH (fumarate hydratase)
- ATP5F1C (ATP synthase F1 subunit gamma)
- SDHA (succinate dehydrogenase complex flavoprotein subunit A)
- MACROD1 (mono-ADP ribosylhydrolase 1)
- ACO2 (aconitase 2)
- UQCRC1 (ubiquinol-cytochrome c reductase core protein 1)
- NDUFS2 (NADH:ubiquinone oxidoreductase core subunit S2)
- TMX2 (thioredoxin related transmembrane protein 2)
- MRPS35 (mitochondrial ribosomal protein S35)
- IFRD2 (interferon related developmental regulator 2)
